Organism: Homo sapiens
Source: ChEA3 tissue library, urinary
Content: genes co-expressed with the factor in samples of this tissue

Co-expressed genes (300):
FLT3LG, ZNF396, PRSS40A, LINC03042, U2AF1L4, RP11-2I17.1, TSSC2, CCL5, CIDECP1, MKRN9P, TMEM266, CTD-2521M24.4, ELMOD1, SWSAP1, MAP4K1, NAP1L6P, CEACAM8, GOSR1, LIX1L, SPN, NKAP, NEK5, RP11-331G2.6, TMEM138, CTB-134H23.3,
DHODH, TUBD1, CTRC, TCF23, ZNF556, SLC4A8, LAIR1, BTBD7P1, COPS7B, RNF115, CDHR4, RBM22P2, NCR1, NSRP1, WHAMM, ZNF554, SLC24A4, DNAAF1, WDR31, IL12RB1, CACNG8, CCDC27, FAAP24, DMC1, KCTD19,
CIBAR1P2, TERB1, MPIG6B, C5AR2, ZNF843, RNFT2, MRPS17P1, C1orf167, CTC-543D15.1, GPR82, NPFFR1, XAGE5, BEND2, FBXL18, RNF125, OR7D2, FAM221A, CEP126, XPNPEP3, PTGES3L, RP11-570L14.1, AL354828.2, TLCD3B, RP11-209M4.1, MEFV,
TAF8, C12orf43, RP11-809N15.3, E2F3P2, SVOP, TMEM239, APOBEC3D, CEACAM22P, CD300LG, ZBTB8B, LCTL, S1PR2, MTFMT, RP11-339B9.1, RPS6KA5, RP11-586D19.1, ELOCP33, LY9, MED15P9, SNIP1, RP11-286N22.8, RP11-270M14.1, HYPK, CCDC157, PAAF1,
ZNF665, KCNA7, MTND4P30, METTL21A, FEM1A, LRRC57, PCDHA9, MORN3, CCDC81, ZC3H12D, TUBGCP4, OPRD1, CRX, AL354828.1, SAG, MPLKIP, PRR19, ZNF70, MEI1, CTC-539A10.7, ABHD18, LRRD1, NLRP12, PSMD9, WFDC8,
CA6, ELAVL1, CCDC163, PRR3, BNIP3P28, NME6, ISG20L2, KIR3DX1, SLC26A8, HMGB1P8, RP11-307A17.2, IZUMO2, DAND5, MS4A10, SLC25A33, INGX, CSTL1, DPF2, INPP5B, TSLIG3C, FFAR4, IL23R, COL20A1, SPACA9, PABIR3,
RP3-499B10.3, RP11-15G8.1, CNR2, PHACTR4, RP11-266L9.1, RP1-34L19.1, CSF2RA, HINFP, DNAJC5B, AP4S1, CNBD2, FAM227A, RP11-566K19.12, IGHVII-20-3, PRLHR, RP11-58E21.1, ZKSCAN3, FFAR1, SLC5A5, IGSF6, SLC27A5, RNF222, ZSCAN22, ORC6, LDHBP1,
SPIB, TCEANC2, ATP1B4, SNAP29, FRRS1L, RP13-130D24.1, MRNIP, HAUS8, IHO1, CPT1C, KRTAP9-6, RTBDN, GFOD2, SLC19A4P, ADGRD2, LYRM4, TLCD2, RP11-44M6.3, CRTAM, ATCAY, POLR3K, RP11-111M22.2, DRAXIN, ZNF169, SV2C,
ARL11, CHRNB4, TCEANC, RP11-644F5.10, P2RX5-TAX1BP3, LRTOMT, KRT42P, DMBT1L1, CHST6, OTUD6A, PRSS27, NLRC3, CEP43, RP4-701O16.5, ZNF793, GOLGA6L22, TRUB2, CEP76, LRCH3, TRMT10B, USHBP1, CFAP97D1, LYRM7, BCAS4, FCRL2,
KCNG4, RP11-624J6.2, NIBAN3, TM2D3, WDR93, AZU1, CCDC73, SMYD4, ZBTB3, ACAP1, ZNF674, TFAP4, ZCCHC8, CCR6, C2orf81, ZNF583, FUT8, LILRA2, ZNF716, HAMP, SKA1, GPR12, SLC13A5, ZNF774, WDR97,
ZNF273, MTND2P12, CEP112, RUNDC1, SLC4A1AP, ZNF90P3, ZNF829, CBFA2T2, TADA2A, PRXL2C, ELL2P4, STKLD1, MYT1L, CFAP418, GMEB1, RABEPK, HAUS3, NLRP8, CIMIP5, NOS2P3, AKR1D1, ASB11, LRRC27, UBXN2A, ZBTB8A,
SPATS2, DBF4B, ZNF99, ABHD1, AC111200.2, GTF2IP11, GNRHR2, DDX51, CTD-3105H18.14, ZNF157, SPMIP5, DNAAF6, LRRC36, VAV1, ZDHHC24, HOATZ, FLJ42102, ACBD7, CRYBB2P1, RP11-77H9.1, B3GNT6, RP11-483G21.3, OR51E2, RP11-1348G14.1, ZNF844

Transcription factor: TERF2 (telomeric repeat binding factor 2)
